Organism: Danio rerio
Source: Gene Ontology annotations
Aspect: molecular function
Further genes annotated only to more specific terms: 436
Evidence codes: IEA electronic annotation

Genes annotated directly: enables, IEA (27):
- cald1a (caldesmon 1a)
- cald1b (caldesmon 1b)
- ctnna1 (catenin alpha 1)
- epb41a (erythrocyte membrane protein band 4.1a)
- epb41b (erythrocyte membrane protein band 4.1b)
- epb41l2 (erythrocyte membrane protein band 4.1 like 2)
- epb41l3a (erythrocyte membrane protein band 4.1 like 3a)
- epb41l4b (erythrocyte membrane protein band 4.1 like 4B)
- epb41l5 (erythrocyte membrane protein band 4.1 like 5)
- ezrb (ezrin b)
- farp1 (FERM, ARH/RhoGEF and pleckstrin domain protein 1)
- farp2 (FERM, ARH/RhoGEF and pleckstrin domain protein 2)
- frmd3 (FERM domain containing 3)
- frmd4ba (FERM domain containing 4Ba)
- frmd5a (FERM domain containing 5a)
- frmd7 (FERM domain containing 7)
- kif3a (kinesin family member 3A)
- lsp1a (lymphocyte specific protein 1 a)
- lsp1b (lymphocyte specific protein 1 b)
- mical3a (microtubule associated monooxygenase, calponin and LIM domain containing 3a)
- msna (moesin a)
- msnb (moesin b)
- ptpn4a (protein tyrosine phosphatase non-receptor type 4a)
- ptpn4b (protein tyrosine phosphatase non-receptor type 4b)
- si:dkey-178k16.1 (si:dkey-178k16.1)
- si:dkey-197j19.6 (si:dkey-197j19.6)
- ttn.1 (titin, tandem duplicate 1)

GO term: cytoskeletal protein binding
Binding to a protein component of a cytoskeleton (actin, microtubule, or intermediate filament cytoskeleton).
Identifier: GO:0008092
Parent terms: is a protein binding
Child terms with annotated genes: actin binding (234); tropomyosin binding (7); tubulin binding (201); myosin binding (19); vinculin binding (1); kinesin binding (4); troponin C binding (3); ankyrin binding (1); spectrin binding (5); filamin binding (1); titin binding (1); dynactin binding (2); actinin binding (4); tau protein binding (2)
